Organism: Caenorhabditis elegans
Source: WormEnrichr library GO Biological Process 2018
Set type: genes annotated to a Gene Ontology biological process

Genes (96):
ptr-23, vamp-8, rab-6.2, tat-1, dyn-1, memb-2, vps-29, ric-4, arf-6, rme-4, tat-6, M01F1.9, vps-24, golg-5, let-413, vps-34, rfip-1, snt-7, hsp-1, vps-15, gop-1, syx-4, rme-8, did-2, agef-1,
cup-2, wip-1, snt-3, mib-1, arc-1, cdc-42, snt-4, snt-5, memb-1, vps-35, rme-6, ptr-4, rab-6.1, snt-2, C28A5.6, tat-5, rab-7, snx-1, stam-1, syx-5, ceh-44, arf-5, cup-16, mig-2, rme-1,
fat-3, sftd-3, rab-35, C31C9.6, mca-3, soap-1, aex-4, arf-1, lgc-26, vps-53, warf-1, R06F6.8, vps-26, prde-1, syx-16, chw-1, F27D4.7, cup-4, vps-52, B0280.2, syx-17, F22H10.1, syx-2, ptr-18, syx-7,
rab-10, snap-1, hsp-70, snt-6, Y71H2AM.12, alx-1, ncap-1, vps-39, ppk-3, uso-1, C34D4.4, flwr-1, Y37D8A.25, num-1, snt-1, syx-3, vps-51, vps-54, unc-64, wsp-1, ocrl-1

Gene set: vesicle-mediated transport (GO:0016192)
